Organism: Caenorhabditis elegans
Source: WormEnrichr library GO Biological Process AutoRIF
Set type: genes linked to the term through PubMed papers that mention both

Genes (65):
- xbx-1 (Cytoplasmic dynein 2 light intermediate chain 1)
- skn-1 (BZIP domain-containing protein;Protein skinhead-1)
- dsh-2 (DiSHevelled related)
- egl-9 (Hypoxia-inducible factor prolyl hydroxylase)
- dyf-11 (TRAF3-interacting protein 1)
- F46C5.9 (WD_REPEATS_REGION domain-containing protein)
- hst-3.2 (Sulfotransferase domain-containing protein)
- unc-34 (VASP tetramerization domain-containing protein;VASP_tetra domain-containing protein;WH1 domain-containing protein)
- eat-16 (RGS domain-containing protein;Regulator of G-protein signaling 7)
- xol-1 (XO lethal protein 1)
- rde-1 (Piwi domain-containing protein)
- ham-1 (Stork-head box protein ham-1)
- lev-11 (Levamisole resistant protein 11;Tropomyosin;Tropomyosin isoforms a/b/d/f;Tropomyosin isoforms c/e)
- sfa-1 (Branchpoint-bridging protein)
- peel-1 (uncharacterized protein)
- ceh-17 (Homeobox protein ceh-17)
- flp-11 (SPLDEEDFAPESPLQ-amide)
- unc-115 (Actin-binding lim zn-finger protein limatin involved in axon guidance)
- egl-10 (Regulator of G-protein signaling egl-10)
- pfs-2 (pre-mRNA 3' end processing protein pfs-2)
- mab-9 (T-box protein 12)
- ifta-1 (Anaphase-promoting complex subunit 4-like WD40 domain-containing protein)
- ifta-2 (Intraflagellar transport associated protein 2)
- unc-2 (Voltage-dependent calcium channel type A subunit alpha-1)
- nlp-7 (Neuropeptide-like protein 7)
- sydn-1 (Synaptic defective enhancer 1)
- odr-1 (guanylate cyclase)
- cmd-1 (Calmodulin;EF-hand domain-containing protein)
- goa-1 (Guanine nucleotide-binding protein G(o) subunit alpha)
- dyf-3 (Clusterin-associated protein 1 homolog)
- nfm-1 (FERM domain-containing protein)
- cwn-1 (Protein Wnt-1)
- egl-30 (Guanine nucleotide-binding protein subunit alpha)
- nmr-1 (LITAF domain-containing protein)
- gst-4 (Glutathione S-transferase 4)
- egl-20 (Protein Wnt)
- hrde-1 (Argonaute protein hrde-1)
- ceh-10 (Homeobox protein ceh-10)
- unc-119 (Protein unc-119)
- ser-1 (G-protein coupled receptors family 1 profile domain-containing protein)
- sid-1 (Systemic RNA interference defective protein 1)
- mut-7 (Exonuclease mut-7)
- osm-9 (Ion transport domain-containing protein)
- lin-32 (Protein lin-32)
- glb-5 (Globin domain-containing protein)
- unc-51 (Serine/threonine-protein kinase unc-51)
- lin-3 (EGF-like domain-containing protein;Protein lin-3)
- gcy-5 (Receptor-type guanylate cyclase gcy-5)
- hst-3.1 (Sulfotransferase domain-containing protein)
- daf-16 (Forkhead box protein O)
- lim-4 (LIM/homeobox protein lim-4)
- strd-1 (STE20-related kinase adapter protein strd-1)
- npr-1 (Neuropeptide receptor npr-1)
- flp-12 (FMRF-Like Peptide)
- dgk-1 (Diacylglycerol kinase)
- kin-1 (cAMP-dependent protein kinase catalytic subunit)
- kcnl-2 (Calmodulin-binding domain-containing protein)
- dyf-1 (Tetratricopeptide repeat protein 30 homolog)
- ceh-14 (LIM/homeobox protein ceh-14)
- che-13 (Intraflagellar transport protein che-13)
- dli-1 (Dynein light intermediate chain)
- mop-25.2 (MO25-like protein 2)
- acr-12 (AcetylCholine Receptor)
- unc-55 (Nuclear hormone receptor unc-55)
- egl-19 (Voltage-dependent L-type calcium channel subunit alpha)

Gene set: generation of neurons (GO:0048699)
